GO term: (1->3)-beta-D-glucan biosynthetic process
Species: Saccharomyces cerevisiae S288C
Database: Gene Ontology annotations
Description: The chemical reactions and pathways resulting in the formation of (1->3)-beta-D-glucans, compounds composed of glucose residues linked by (1->3)-beta-D-glucosidic bonds.
Identifier: GO:0006075
Synonyms: 1,3-beta-D-glucan biosynthetic process; 1,3-beta-glucan anabolism; 1,3-beta-glucan biosynthesis; 1,3-beta-glucan formation; 1,3-beta-glucan synthesis; beta-1,3 glucan anabolism
Parent terms: is a (1->3)-beta-D-glucan metabolic process; is a beta-glucan biosynthetic process
Child terms with annotated genes: cell wall (1->3)-beta-D-glucan biosynthetic process (6)
Aspect: biological process
Evidence codes: IBA biological aspect of ancestor; IDA direct assay; IEA electronic annotation; IMP mutant phenotype

Genes annotated directly (5):
- FKS1 (1,3-beta-D-glucan synthase): involved in, IDA PMID:7528927; IMP PMID:7528927; IDA PMID:8602515; IEA; 1 more
- FKS3 (putative 1,3-beta-D-glucan synthase): involved in, IEA; IBA
- GSC2 (1,3-beta-glucan synthase GSC2): involved in, IDA PMID:7565718; IMP PMID:7565718; IEA; IBA
- HKR1 (Hkr1p): involved in, IMP PMID:8550469
- RHO1 (Rho family GTPase RHO1): involved in, IDA PMID:8602515; IEA

Complexes and other annotated entities (1):
- 1,3-beta-D-glucan synthase complex, FKS1-RHO1 variant: involved in, IDA PMID:8602515

Further genes annotated to more specific terms (6):
GAS1, GAS2, GAS3, GAS4, GAS5, PBR1
